# P4.p hermaphrodite(WBbt:0008117)

Organism: Caenorhabditis elegans
Source: WormEnrichr library Anatomic Associations WormBase 2018
Set type: genes associated with an anatomical structure

Genes (61):
- acds-10 (Acyl-CoA dehydrogenase family member 11)
- alg-1 (Protein argonaute-1)
- alx-1 (Apoptosis-linked gene 2-interacting protein X 1)
- apr-1 (Adenomatous polyposis coli protein;Adenomatous polyposis coli protein-related protein 1)
- atg-4.1 (Cysteine protease atg-4.1)
- bar-1 (Beta-catenin/armadillo-related protein 1)
- ceh-20 (Homeobox protein ceh-20)
- chw-1 (CHp/Wrch Rho-like protein homolog)
- cki-1 (Cyclin-dependent kinase inhibitor 1)
- cki-2 (Cyclin-dependent kinase inhibitor domain-containing protein)
- dab-1 (PID domain-containing protein)
- daf-12 (Nuclear hormone receptor HR3;Nuclear hormone receptor family member daf-12)
- ddb-1 (DNA damage-binding protein 1)
- dpy-22 (Mediator of RNA polymerase II transcription subunit 12)
- ect-2 (Protein ECT2)
- egl-17 (uncharacterized protein)
- egl-18 (Putative transcription factor egl-18)
- eor-1 (C2H2-type domain-containing protein;Zinc finger protein)
- eor-2 (EOR-2)
- eps-8 (SAM domain-containing protein;SH3 domain-containing protein)
- evl-20 (ADP-ribosylation factor-like protein 2)
- gon-14 (HAT C-terminal dimerization domain-containing protein)
- lag-2 (Protein lag-2)
- let-23 (Receptor tyrosine-protein kinase let-23;receptor protein-tyrosine kinase)
- let-418 (Protein let-418)
- let-502 (Rho-associated protein kinase let-502)
- let-60 (Ras protein let-60)
- let-765 (Protein strawberry notch homolog)
- lin-12 (lin-12/Notch intracellular domain)
- lin-25 (Protein lin-25)
- lin-31 (Protein lin-31)
- lin-35 (Retinoblastoma-like protein homolog lin-35)
- lin-36 (Protein lin-36)
- lin-39 (Homeobox protein lin-39)
- lin-53 (putative histone-binding protein lin-53)
- lip-1 (Dual specificity protein phosphatase lip-1)
- mir-84 (ncRNA)
- nhr-25 (Nuclear hormone receptor family member nhr-25)
- osm-11 (Notch ligand osm-11)
- plx-1 (Sema domain-containing protein)
- pry-1 (Axin-like protein pry-1)
- puf-8 (PUM-HD domain-containing protein)
- ref-2 (Zinc finger transcription factor ref-2)
- sel-1 (S5 DRBM domain-containing protein)
- sel-2 (Putative neurobeachin homolog)
- sel-8 (Protein lag-3)
- sem-4 (Spalt-like protein sem-4)
- sem-5 (Sex muscle abnormal protein 5)
- set-1 (Histone-lysine N-methyltransferase set-1;SET domain-containing protein)
- set-16 (PHD-type domain-containing protein)
- set-2 (Histone-lysine N-methyltransferase set-2)
- smo-1 (Small ubiquitin-related modifier)
- smp-1 (Sema domain-containing protein;Semaphorin-1A)
- sop-3 (Mediator complex subunit 1;Mediator of RNA polymerase II transcription subunit 1.1)
- sur-2 (Mediator of RNA polymerase II transcription subunit 23)
- sur-5 (Acetoacetyl-CoA synthetase)
- trr-1 (Transcription-associated protein 1)
- unc-62 (Homeobox protein unc-62)
- vav-1 (Protein vav;Protein vav-1)
- vrk-1 (Serine/threonine-protein kinase VRK1)
- wdr-5.1 (WD repeat-containing protein wdr-5.1)
